Organism: Homo sapiens
Source: miEAA, NPInter mature

microRNAs (46):
hsa-miR-15a-3p hsa-miR-424-5p hsa-miR-4318 hsa-miR-130a-3p hsa-miR-16-1-3p hsa-miR-195-3p hsa-miR-557 hsa-miR-4310 hsa-miR-4269 hsa-miR-3147 hsa-miR-3189-3p hsa-miR-449a hsa-miR-507 hsa-miR-148a-3p hsa-miR-152-3p hsa-miR-590-3p hsa-miR-148b-3p hsa-miR-503-3p hsa-miR-454-3p hsa-miR-34a-3p hsa-miR-4261 hsa-miR-103a-2-5p hsa-miR-301b-3p hsa-miR-6838-5p hsa-miR-4283
hsa-miR-301a-3p hsa-miR-424-3p hsa-miR-494-3p hsa-miR-497-3p hsa-miR-19b-1-5p hsa-miR-4295 hsa-miR-15b-3p hsa-miR-450b-3p hsa-miR-34c-5p hsa-miR-1179 hsa-miR-760 hsa-miR-130b-3p hsa-miR-182-3p hsa-miR-34c-3p hsa-miR-302a-3p hsa-miR-15b-5p hsa-miR-107 hsa-miR-138-2-3p hsa-miR-449b-3p hsa-miR-635 hsa-miR-3666

microRNA set: PTPRM
